Organism: Homo sapiens
Source: Rat Genome Database disease ontology annotations
Evidence codes: EXP inferred from experiment; IAGP association of genotype and phenotype; IEP expression pattern; ISO sequence orthology; ISS sequence or structural similarity

Genes annotated directly (5):
- FGFR2 (fibroblast growth factor receptor 2): EXP from CTD PMID:9002682
- PIK3CA (phosphatidylinositol-4,5-bisphosphate 3-kinase catalytic subunit alpha): IAGP from ClinVar; IAGP from ClinVar PMID:28492532; IAGP from ClinVar PMID:15930273; 1 more
- KLLN (killin, p53 regulated DNA replication inhibitor): IAGP from ClinVar
- EGFR (epidermal growth factor receptor): IAGP from ClinVar
- PTEN (phosphatase and tensin homolog): EXP from CTD PMID:10353779; IAGP from ClinVar; IAGP from OMIM; 136 more | susceptibility, IAGP PMID:9140396

Disease: Cowden syndrome 1
A Cowden syndrome that is characterized by macrocephaly, multiple noncancerous tumors and hamartomas, and dark freckles on the penis, and has material basis in heterozygous germline mutation in the PTEN gene on chromosome 10q23.
Identifier: DOID:0050657
Synonyms: BZS; CS; CWS1; macrocephaly, multiple lipomas and hemangiomata; macrocephaly, pseudopapilledema and multiple hemangiomas; macrocephaly, pseudopapilledema, and multiple hemangiomata
Parent terms: is a autosomal dominant disease; is a hemangioma; is a Cowden syndrome; is a Multiple Primary Neoplasms; is a Macrocephaly; is a Hereditary Neoplastic Syndromes
